Toll-like receptor 4 binding
Macaca mulatta, Gene Ontology annotations

Binding to a Toll-like 4 protein, a pattern recognition receptor that binds bacterial lipopolysaccharide (LPS) to initiate an innate immune response.

Identifier: GO:0035662
Synonyms: TLR4 binding
Parent terms: is a Toll-like receptor binding
Aspect: molecular function
Evidence codes: IBA biological aspect of ancestor; IEA electronic annotation

Genes annotated directly (2):
- LY96 (lymphocyte antigen 96): enables, IEA
- TIRAP (TIR domain containing adaptor protein): enables, IEA; IBA
